Organism: Schizosaccharomyces pombe
Source: Gene Ontology annotations
Aspect: molecular function
Evidence codes: EXP inferred from experiment; IBA biological aspect of ancestor; IDA direct assay; IEA electronic annotation; IPI physical interaction; NAS non-traceable author statement; TAS traceable author statement

Genes annotated directly (11):
- clr4 (histone lysine H3-K9 methyltransferase (Suv39) Clr4): enables, EXP PMID:34524082
- dsc2 (Dsc E3 ligase complex subunit Dsc2): enables, IDA PMID:23760507
- gga21 (adaptin family protein): enables, IEA; IBA
- gga22 (adaptin): enables, IEA; IBA
- mud1 (UBA domain protein Mud1): enables, IDA (has input ubi4) PMID:16138082
- rhp23 (UV excision repair protein rhp23): enables, IDA PMID:11788722; IBA
- sst2 (AMSH-like ubiquitin-specific protease): enables, IPI with ubi4 PMID:24787148
- sst4 (ESCRT 0 complex subunit sst4): enables, IEA; IBA
- ubx2 (UBX domain protein Ubx2): enables, IPI with ubi4 PMID:15120077; IBA; IEA
- ubx3 (UBX domain-containing protein Ubx3): enables, IDA PMID:15120077; IBA
- ucp6 (UBA domain protein Ucp6): enables, TAS PMID:11584278

Genes annotated directly: enables, IEA (10):
- cue1 (CUE domain-containing Cue1/4 family protein)
- def1 (RNAPII degradation factor Def1)
- vps901 (guanine nucleotide exchange factor Vps901)
- hse1 (ESCRT-0 subunit protein HSE1)
- rqt3 (CUE domain-containing protein Cue3)
- vps36 (ESCRT-II subunit protein VPS36)
- shd1 (Sla1 family protein Shd1)
- SPOM_SPBC16E9.02C (CUE domain protein)
- lsb5 (protein lsb5)
- SPOM_SPAC16E8.13 (ubiquitin-protein ligase E3)

Genes annotated directly: enables, IBA (5):
- rae1 (nucleoporin Rae1)
- bub3 (mitotic spindle checkpoint WD repeat protein Bub3)
- bun107 (WD repeat-containing protein)
- dsc5 (UBA/UAS domain-containing protein)
- vps28 (ESCRT-I subunit protein VPS28)

Shown not to apply (1):
- egd2 (nascent polypeptide-associated complex alpha subunit Egd2): enables, IDA PMID:17211518

Complexes and other annotated entities (1):
- ESCRT-0 complex: enables, NAS PMID:17951524

GO term: ubiquitin binding
Binding to ubiquitin, a protein that when covalently bound to other cellular proteins marks them for proteolytic degradation.
Identifier: GO:0043130
Parent terms: is a ubiquitin-like protein binding
